Gene list: iga deficiency
Species: Homo sapiens
Database: Harmonizome dataset HPO Gene-Disease Associations
Description: A B cell deficiency that is an autosomal recessive disorder caused by mutation in the IgA (CD79 alpha) antigen receptor. (Human Disease Ontology, DOID_0060025)
Link: http://compbio.charite.de/hpoweb/showterm?id=HP:0002720
Set type: phenotype
Association: gene-phenotype associations by mapping disease genes to disease phenotypes
Measurement: association by data aggregation

Genes (16):
UNG PLCG2 ICOS IKBKG AICDA ATM CR2 IL2RA CD40 TNFRSF13B PMM2 TCN2 BLM CD40LG CAVIN1 LRBA
